Organism: Schizosaccharomyces pombe
Source: Gene Ontology annotations
Aspect: molecular function
Evidence codes: EXP inferred from experiment; IBA biological aspect of ancestor; IC inferred by curator; IDA direct assay; IEA electronic annotation; IMP mutant phenotype; IPI physical interaction; ISO sequence orthology; ISS sequence or structural similarity; NAS non-traceable author statement; TAS traceable author statement

Genes annotated directly (39):
- cop1 (coatomer alpha subunit protein): enables, EXP PMID:23481256
- pos1 (protein Pos1): enables, IPI with spa2 (has input spa2; part of establishment of cell polarity) PMID:40931936
- epl1 (NuA4 histone acetyltransferase core complex-Piccolo HAT module linker protein Epl1): enables, EXP PMID:37550452; IBA
- csi1 (protein Csi1): enables, IMP (happens during mitotic prophase; has input alp7; occurs in mitotic spindle pole body; part of initial mitotic spindle pole body separation) PMID:25057016
- syp1 (cytoskeletal protein Syp1): enables, TAS (has input ede1) PMID:39316607
- par1 (serine/threonine protein phosphatase PP2A regulatory subunit B-56 Par1): enables, EXP (has input rum1; part of mitotic G1 cell size control checkpoint signaling) PMID:32361273
- SPOM_SPAC9G1.08C (phospholipase): enables, EXP (part of establishment of mitotic sister chromatid cohesion) PMID:40193710; IBA
- bqt1 (bouquet formation protein Bqt1): contributes to, IPI with sad1, rap1 PMID:16615890 | enables, IPI with sad1 (has input sad1; occurs in nuclear inner membrane; part of meiotic attachment of telomeric heterochromatin to spindle pole body) PMID:16615890; IPI with sad1 (has input rap1; occurs in nuclear inner membrane; part of meiotic attachment of telomeric heterochromatin to spindle pole body) PMID:16615890
- nmd3: enables, ISS
- spa2 (GTPase-activating protein): enables, EXP (has input gyp3; part of establishment of cell polarity) PMID:40931936
- sad1 (protein Sad1): enables, IMP (happens during mitotic prometaphase; has input csi1; occurs in mitotic spindle pole body; part of mitotic spindle assembly) PMID:23166349
- ppr10 (protein Ppr10): enables, EXP (has input mitochondrial small ribosomal subunit; has input mti2) PMID:34119521; EXP (has input mitochondrial small ribosomal subunit; has input mti3) PMID:34119521
- tel2 (TTT co-chaperone complex LRR repeat subunit Tel2): contributes to, TAS PMID:34686329
- pex8 (protein Pex8): enables, ISO
- tti2 (protein Tti2): contributes to, EXP (has input hsp90; has input tor1; part of 'de novo' cotranslational protein folding) PMID:34686329; EXP (has input hsp90; has input tra1; part of 'de novo' cotranslational protein folding) PMID:34686329; TAS (has input tra2; has input hsp90; part of 'de novo' cotranslational protein folding) PMID:34686329; TAS (has input hsp90; has input rad3; part of 'de novo' cotranslational protein folding) PMID:34686329; 1 more | enables, EXP (has input tra1) PMID:31748520; IMP (has input tra2) PMID:31748520
- smi1: enables, IMP (has input bgs4; part of mitotic division septum assembly) PMID:34910579; IMP (has input bgs1; part of mitotic division septum assembly) PMID:34910579
- red1 (protein Red1): enables, IPI with mmi1 (has input rrp6; part of nuclear mRNA surveillance of meiosis-specific transcripts) PMID:32012158; EXP (has input iss10; part of nuclear mRNA surveillance of meiosis-specific transcripts) PMID:36002457; EXP (has input pir2) PMID:36002457
- gpl1 (Gpl1-Gih35-Wdr83 complex RNA-binding subunit): enables, IPI with gih35 (part of mRNA cis splicing, via spliceosome) PMID:36361590; IPI with wdr83 (part of mRNA cis splicing, via spliceosome) PMID:36361590
- tti1 (TTT co-chaperone complex, armadillo-type fold subunit Tti1): contributes to, EXP (has input hsp90; has input tor1; part of 'de novo' cotranslational protein folding) PMID:34686329; EXP (has input hsp90; has input tra1; part of 'de novo' cotranslational protein folding) PMID:34686329; TAS (has input tra2; has input hsp90; part of 'de novo' cotranslational protein folding) PMID:34686329; TAS (has input hsp90; has input rad3; part of 'de novo' cotranslational protein folding) PMID:34686329; 1 more
- orc4 (origin recognition complex subunit Orc4): enables, IPI with cdc18 (part of mitotic DNA replication initiation) PMID:11850415; IBA
- bro1 (vacuolar protein-sorting protein): enables, NAS
- lsb5 (protein lsb5): enables, IC
- tas3 (RITS complex subunit 3): enables, IPI with chp1 (has input chp1) PMID:17531816
- yap18 (ENTH/VHS domain protein): enables, TAS (has input ede1) PMID:39316607
- rga7 (Rho-type GTPase-activating protein Rga7): enables, EXP (happens during mitotic anaphase; has input ync13; part of exocytosis) PMID:41144523
- kgd4 (mitochondrial ribosomal protein Ymr1): enables, ISO (has input kgd1; has input kgd2)
- sbg1 (actinomyosin ring linker protein Sbg1): enables, IMP (has input bgs1; occurs in medial cortex) PMID:27898700; IMP (has input bgs1; part of mitotic division septum assembly) PMID:34910579
- shd1 (Sla1 family protein Shd1): enables, IEA
- rad52 (DNA recombination mediator Rad52 (previously Rad22)): enables, EXP (has input rad51; part of homologous recombination) PMID:18416603; IBA
- tuf1 (translation elongation factor EF-Tu Tuf1): enables, TAS PMID:28132884
- scd2 (Cdc42 GTPase complex scaffold subunit Scd2): enables, IMP (happens during mitotic M phase; has input scd1; occurs in cell division site; part of regulation of mitotic division septum assembly) PMID:31719163; IBA
- cdt2 (WD repeat protein Cdt2): enables, IPI with ddb1, spd1 PMID:16252005; IBA
- rng10 (protein Rng10): enables, EXP (happens during mitotic anaphase; has input trs120; occurs in cleavage furrow; part of exocytosis) PMID:41144523; EXP (has input ync13; part of exocytosis) PMID:41144523
- gpa1 (G-protein alpha subunit): enables, IPI with ste7 (has input ste7) PMID:41844616
- mti2 (translation initiation factor IF-2Mt): enables, IDA (has input mti3; part of mitochondrial translational initiation) PMID:40427588
- stc1 (CLRC complex-Argonaute linker protein Stc1): enables, IPI with raf1 (has input ago1) PMID:20211136
- ago1 (argonaute): enables, EXP (has input tri1; part of siRNA 3'-end processing) PMID:24095277; EXP (has input tri1; part of priRNA 3'-end processing) PMID:24095277
- bqt2 (bouquet formation protein Bqt2): contributes to, IPI with sad1, rap1 PMID:16615890 | enables, IPI with sad1 (has input sad1; occurs in nuclear inner membrane; part of meiotic attachment of telomeric heterochromatin to spindle pole body) PMID:16615890; IPI with sad1 (has input rap1; occurs in nuclear inner membrane; part of meiotic attachment of telomeric heterochromatin to spindle pole body) PMID:16615890
- rbd2 (rhomboid protease Rbd2): enables, EXP (has input cdc48) PMID:27655872

Genes annotated directly: enables, IBA (41):
aly2, csc2, pfd2, SPOM_SPAC16A10.03C, mug170, end3, elc1, gid1, atg1801, any1, erg28, pex14, vps11, rti1, SPOM_SPBC557.05, arc5, gid8, atg6, fim1, aly3, pfd3, mip1, pdc2, atg1802, pex5,
csc3, pep3, pir2, aly1, rcr1, irc6, any2, rod1, ede1, pmh1, ucp8, pex3, atg1803, pan1, prp31, SPOM_SPBC19C2.10

Further genes annotated to more specific terms (233):
ahk1, ain1, alg14, amo1, ani1, apl1, apl2, apl3, apl4, apl5, apl6, apm1, apm3, apm4, aps2, aps3, arf6, arp1, art1, atf1, atg14, atg2, atg43, bch1, bdf1,
bdf2, bet1, blt1, bos1, bqt3, bqt4, brc1, btb1, btb2, byr4, bzz1, cbp1, cdc11, cdc15, cdc18, cdc42, cdr2, cfr1, chp1, chp2, ckn1, clr4, cnp20, cnp3, cog3,
cpc2, crb2, csc1, csm1, cut11, cut12, cut23, cut9, dpm3, ear1, edc3, efr3, end4, ent1, epr1, ers1, fbh1, fib1, fic1, fis1, fsv1, fus1, gbs1, get1, git5,
gos1, gpp74, hhf1, hhf2, hhf3, hht1, hht2, hht3, hob1, hob2, hob3, hta1, hta2, htb1, imp2, ivn1, jnm1, kms2, lam2, lem2, lub1, mad1, mal3, mam33, man1,
mde4, mgr3, mid1, mis16, mis18, mis19, mmi1, moa1, mod5, mrc1, msd1, mto1, mto2, mug5, mug56, mug89, mzt1, nbs1, ndc80, nse5, nse6, nto1, nuc2, nuf2, num1,
pab2, pcp1, pdc1, pdp1, pdp3, pds5, pep12, phb1, phb2, pin1, png1, png2, pof1, pof10, pof11, pof12, pof13, pof15, pof2, pof3, pof5, pof6, pof7, pof9, pop1,
pop2, ppc89, ppr4, psk1, psy1, rad17, rad4, rad9, ras1, rhn1, rho1, rhp7, rif1, rng2, rpb1, rpn1301, rpn1302, rrp14, rrp1402, scs2, scs22, sdh3, sea3, seb1, sec16,
sec17, sec20, sec22, sec24, sec9, sed5, set3, sft1, sgf29, sgo1, sgo2, sid4, sin1, slf1, snf21, sog2, sos7, spc7, spd1, spd2, spg1, SPOM_SPAC23G3.05C, SPOM_SPBC11C11.06C, SPOM_SPBC15D4.11C, SPOM_SPBC776.06C,
SPOM_SPCC16C4.04, spt5, ste7, stg1, swd3, swi6, syb1, tan1, tcb1, tcb2, tcb3, tea1, tea3, tea4, tif211, tim18, tlg1, tlg2, tpx1, tra1, trs120, uap2, ufe1, use1, vac8,
vas2, vps29, vps35, vps41, vps8, vsl1, vti1, ykt6

GO term: protein-macromolecule adaptor activity
An adaptor activity that brings together two or more macromolecules in contact, permitting those molecules to function in a coordinated way. The adaptor can bring together two proteins, or a protein and another macromolecule such as a lipid or a nucleic acid.
Identifier: GO:0030674
Synonyms: protein binding, bridging
Parent terms: is a molecular adaptor activity
Child terms with annotated genes: soluble NSF attachment protein activity (1); SNAP receptor activity (19); cytoskeletal adaptor activity (30); signaling adaptor activity (21); protein-membrane adaptor activity (63); ubiquitin-like protein reader activity (2); cargo adaptor activity (19); chromatin-protein adaptor activity (48); kinetochore adaptor activity (6); protein-RNA adaptor activity (8); molecular condensate scaffold activity (11); enzyme-substrate adaptor activity (39); autophagy cargo adaptor activity (4); microtubule site clamp (2)
